Organism: Homo sapiens
Source: Harmonizome dataset GeneRIF Biological Term Annotations
Set type: biological term
Association: gene-biological term associations from literature-supported statements describing functions of genes
Measurement: association by literature curation

Genes (79):
PTTG1, JAK2, RAC1, IGF1R, CD34, CCN1, EZH2, TGFBR2, STAT3, MIR125A, TP63, MIR124-1, PLAU, IL22, GJA1, NOTCH1, CA9, REG4, ITGA6, FKBP5, MIR203A, YBX1, POU5F1, SMAD6, CD44,
SIRT2, TP53, NCAM1, ID4, TERT, KLF9, PHLDA2, EPAS1, MCAM, TGFB1, PROM1, MIR145, EGF, RECK, GLI1, ACLY, MICU1, ADAM17, DHX9, SOX2, DOT1L, KLF5, SCGB2A1, LGR5, CTBP2,
MIR21, BMI1, NES, LIN28A, PSMD10, LILRB2, YAP1, TWIST1, FZD4, USP7, NANOG, PTEN, CD24, ALDH1B1, E2F2, AKT1, S100A4, CDKN1A, SEMA3F, L1TD1, HIF1A, HOTAIR, MIR22, ALDH1L1, CDKN2A,
KLF4, CXCR4, KDR, SPDYA

Gene set: stemness
